midbrain dopaminergic neuron differentiation
Mus musculus, Gene Ontology annotations

The process in which a relatively unspecialized cell acquires the specialized features of a midbrain dopaminergic neuron.

Identifier: GO:1904948
Synonyms: DA neurogenesis from midbrain floor plate; mDA neuron differentiation; midbrain DA neurogenesis; midbrain dopaminergic neuron production
Parent terms: is a central nervous system neuron differentiation; is a dopaminergic neuron differentiation; part of midbrain development
Aspect: biological process
Evidence codes: IDA direct assay; IEA electronic annotation; IGI genetic interaction; IMP mutant phenotype; ISO sequence orthology; NAS non-traceable author statement

Genes annotated directly (11):
- Wnt1 (WNT family member 1): involved in, IDA PMID:19951692; IMP PMID:23324743
- Wnt5a (WNT family member 5A): involved in, IDA PMID:14557550; IDA PMID:15748172; IMP PMID:18953410; IGI with Wnt1 PMID:23324743; 1 more
- Wnt9b (WNT family member 9B): involved in, IEA; ISO
- Lmx1a (LIM homeobox transcription factor 1 alpha): involved in, IDA PMID:19951692
- Rac1 (Rac family small GTPase 1): involved in, IMP PMID:18953410; IMP PMID:23109420
- Ctnnb1 (catenin beta 1): involved in, IMP (occurs in floor plate of midbrain) PMID:19122665
- Wnt3 (WNT family member 3): involved in, IEA; ISO
- Dvl3 (dishevelled segment polarity protein 3): involved in, NAS PMID:15748172
- Csnk1d (casein kinase 1, delta): involved in, IGI with Wnt5a PMID:17244647
- Wnt2 (WNT family member 2): involved in, IEA; ISO
- Ryk (receptor-like tyrosine kinase): involved in, IMP PMID:23517308
